RPL3 (Homo sapiens): relations recorded in curated interaction databases (part 2 of 2)

RPL3 interacts with RPL29 (IntAct) [PMID 25901680, 29143818, 33479117]; RPL30 (IntAct/BioGRID) [PMID 25901680, 26344197, 28514442, 29143818, 33479117, 33961781]; RPL31 (IntAct/BioGRID) [PMID 25901680, 26344197, 29143818]; RPL32 (IntAct/BioGRID) [PMID 22939629, 25901680, 26344197, 29143818, 33479117, 33961781]; RPL34 (IntAct/BioGRID) [PMID 25901680, 26344197, 29143818, 33479117]; RPL35 (IntAct/BioGRID) [PMID 25901680, 26344197, 29143818, 33479117, 33961781]; RPL35A (IntAct/BioGRID) [PMID 25901680, 26344197, 29143818, 33479117]; RPL36 (IntAct/BioGRID) [PMID 22939629, 25901680, 26344197, 29143818, 33479117, 33961781]; RPL36A (IntAct) [PMID 25901680, 29143818, 33479117]; RPL36AL (BioGRID) [PMID 26344197, 33961781]; RPL37 (IntAct) [PMID 25901680, 29143818, 33479117]; RPL37A (IntAct/BioGRID) [PMID 25901680, 26344197, 28514442, 29143818, 33479117, 33961781]; RPL38 (IntAct/BioGRID) [PMID 22939629, 25901680, 26344197, 29143818, 33479117]; RPL39 (IntAct) [PMID 25901680, 29143818, 33479117]; RPL4 (IntAct/BioGRID) [PMID 22939629, 25901680, 26344197, 29143818, 33479117, 33961781 and 1 more]; RPL41 (IntAct) [PMID 25901680, 29143818]; RPL5 (IntAct/BioGRID) [PMID 22939629, 25901680, 26344197, 29143818, 33479117, 33961781 and 1 more]; RPL6 (IntAct/BioGRID) [PMID 22939629, 25901680, 26344197, 29143818, 33479117, 33961781]; RPL7 (IntAct/BioGRID) [PMID 22939629, 25901680, 26344197, 29143818, 33479117]; RPL7A (IntAct/BioGRID) [PMID 22939629, 25901680, 26344197, 29143818, 33479117, 33961781]; RPL7L1 (BioGRID) [PMID 33961781]; RPL8 (IntAct/BioGRID) [PMID 22939629, 25901680, 26344197, 29143818, 33479117, 33961781]; RPL9 (IntAct/BioGRID) [PMID 22939629, 25901680, 26344197, 29143818, 30021884, 33479117 and 1 more]; RPL9P7 (IntAct/BioGRID) [PMID 22939629, 25901680, 26344197, 29143818, 30021884, 33479117 and 1 more]; RPL9P8 (IntAct/BioGRID) [PMID 22939629, 25901680, 26344197, 29143818, 30021884, 33479117 and 1 more].
RPL3 interacts with RPLP0 (BioGRID) [PMID 22939629, 26344197, 33961781]; RPLP0P6 (BioGRID) [PMID 22939629]; RPLP1 (BioGRID) [PMID 26344197, 33961781]; RPLP2 (BioGRID) [PMID 26344197, 33961781]; RPS10 (IntAct/BioGRID) [PMID 25901680, 26344197, 29143818, 33961781]; RPS11 (IntAct/BioGRID) [PMID 25901680, 26344197, 29143818]; RPS12 (IntAct/BioGRID) [PMID 26344197, 29143818]; RPS13 (IntAct/BioGRID) [PMID 22939629, 25901680, 26344197, 29143818, 33961781]; RPS14 (IntAct/BioGRID) [PMID 25901680, 26344197, 28514442, 29143818]; RPS15 (IntAct/BioGRID) [PMID 22939629, 25901680, 26344197, 29143818, 33961781]; RPS15A (IntAct/BioGRID) [PMID 22939629, 25901680, 26344197, 29143818]; RPS16 (IntAct/BioGRID) [PMID 22939629, 25901680, 26344197, 29143818, 35271311]; RPS17 (IntAct) [PMID 25901680, 29143818]; RPS18 (IntAct/BioGRID) [PMID 25901680, 26344197, 29143818]; RPS19 (IntAct/BioGRID) [PMID 25901680, 26344197, 29143818, 33961781]; RPS2 (IntAct/BioGRID) [PMID 22939629, 25901680, 26344197, 29143818]; RPS20 (IntAct/BioGRID) [PMID 22939629, 25901680, 26344197, 29143818]; RPS21 (IntAct) [PMID 25901680, 29143818]; RPS23 (IntAct/BioGRID) [PMID 22939629, 25901680, 26344197, 29143818]; RPS24 (IntAct/BioGRID) [PMID 22939629, 25901680, 29143818]; RPS25 (IntAct/BioGRID) [PMID 25901680, 26344197, 29143818]; RPS26 (IntAct/BioGRID) [PMID 22939629, 25901680, 26344197, 29143818]; RPS26P11 (BioGRID) [PMID 33961781]; RPS27 (IntAct/BioGRID) [PMID 25901680, 26344197, 29143818]; RPS27A (IntAct) [PMID 25901680, 29143818].
RPL3 interacts with RPS28 (IntAct) [PMID 25901680, 29143818]; RPS29 (IntAct) [PMID 25901680, 29143818]; RPS3 (IntAct/BioGRID) [PMID 22939629, 25901680, 26344197, 27184079, 29143818, 33961781]; RPS3A (IntAct/BioGRID) [PMID 22939629, 25901680, 26344197, 29143818, 33961781]; RPS4X (IntAct/BioGRID) [PMID 22939629, 25901680, 26344197, 29143818]; RPS4Y2 (BioGRID) [PMID 33961781]; RPS5 (IntAct/BioGRID) [PMID 25901680, 26344197, 29143818, 33961781]; RPS6 (IntAct/BioGRID) [PMID 22939629, 25901680, 26344197, 29143818, 29568061, 33961781]; RPS6KB2 (BioGRID) [PMID 30320934]; RPS7 (IntAct/BioGRID) [PMID 22939629, 25901680, 26344197, 29143818]; RPS8 (IntAct/BioGRID) [PMID 22939629, 25901680, 26344197, 29143818, 33961781]; RPS9 (IntAct/BioGRID) [PMID 25901680, 26344197, 29143818, 33961781]; RPSA (IntAct/BioGRID) [PMID 22939629, 25901680, 26344197, 29143818]; RRP1 (BioGRID) [PMID 33961781]; RRP12 (BioGRID) [PMID 26344197, 33961781]; RRP15 (BioGRID) [PMID 33961781]; RRP1B (IntAct/BioGRID) [PMID 20926688, 33961781]; RRP8 (IntAct/BioGRID) [PMID 28514442, 33961781]; RRP9 (BioGRID) [PMID 33961781]; RRS1 (IntAct/BioGRID) [PMID 28514442, 33961781]; RSBN1 (BioGRID) [PMID 33961781]; RSL1D1 (BioGRID) [PMID 33961781]; RSL24D1 (BioGRID) [PMID 33961781]; RUFY1 (BioGRID) [PMID 36282215]; SAR1A (BioGRID) [PMID 35844135].
RPL3 interacts with SAR1B (BioGRID) [PMID 35844135]; SART3 (IntAct/BioGRID) [PMID 28514442]; SBDS (BioGRID) [PMID 19602484]; SDAD1 (BioGRID) [PMID 33961781]; SEC61A1 (BioGRID) [PMID 26344197]; SEC61B (BioGRID) [PMID 35271311]; SENP3 (BioGRID) [PMID 33961781]; SF3B1 (BioGRID) [PMID 22751105, 33961781]; SF3B2 (BioGRID) [PMID 33961781]; SGK1 (IntAct) [PMID 17353931]; SHANK3 (IntAct/BioGRID) [PMID 21653829]; SIK1 (IntAct/BioGRID) [PMID 21988832]; SIRT6 (BioGRID) [PMID 34244565]; SIRT7 (BioGRID) [PMID 22586326]; SLC1A2 (BioGRID) [PMID 26344197]; SMAD3 (IntAct/BioGRID) [PMID 18729074]; SMNDC1 (IntAct/BioGRID) [PMID 17353931]; SMU1 (BioGRID) [PMID 37689310]; SNAI1 (BioGRID) [PMID 29331416]; SNIP1 (BioGRID) [PMID 30404004]; SNRNP40 (BioGRID) [PMID 37689310]; SNRNP70 (BioGRID) [PMID 29802200]; SNW1 (IntAct) [PMID 20467437]; SOX2 (BioGRID) [PMID 21280222]; SPATS2 (BioGRID) [PMID 33961781].
RPL3 interacts with SPATS2L (BioGRID) [PMID 33961781]; SPDL1 (BioGRID) [PMID 30258100]; SPOUT1 (BioGRID) [PMID 33961781]; SREK1 (BioGRID) [PMID 33961781]; SRP14 (BioGRID) [PMID 33961781]; SRP19 (BioGRID) [PMID 35271311]; SRP68 (IntAct/BioGRID) [PMID 28514442, 33961781, 35271311]; SRP72 (BioGRID) [PMID 33961781, 35271311]; SRP9 (BioGRID) [PMID 35271311]; SRPK1 (BioGRID) [PMID 33961781]; SRPK2 (BioGRID) [PMID 33961781]; SRPK3 (BioGRID) [PMID 33961781]; SRSF1 (BioGRID) [PMID 33961781]; SRSF5 (BioGRID) [PMID 33961781]; SRSF6 (BioGRID) [PMID 33961781]; SSB (BioGRID) [PMID 35271311]; STAU1 (BioGRID) [PMID 23125841, 30948266, 33961781]; STAU2 (BioGRID) [PMID 33961781]; STIP1 (BioGRID) [PMID 33239621]; STXBP3 (IntAct/BioGRID) [PMID 21988832]; SUMO2 (BioGRID) [PMID 19394292]; SURF2 (BioGRID) [PMID 26186194]; SURF6 (BioGRID) [PMID 33961781]; TAF1A (BioGRID) [PMID 33961781]; TAF1B (BioGRID) [PMID 33961781].
RPL3 interacts with TAF1C (BioGRID) [PMID 33961781]; TAF1D (BioGRID) [PMID 33961781]; TARBP2 (BioGRID) [PMID 33961781]; TARDBP (BioGRID) [PMID 20020773]; TBC1D4 (BioGRID) [PMID 22863883]; TBP (BioGRID) [PMID 33961781]; TENT4B (BioGRID) [PMID 33961781]; TEX10 (BioGRID) [PMID 33961781]; TFB1M (BioGRID) [PMID 33961781]; TGFBR1 (BIND) [PMID 15761153]; THAP12 (BioGRID) [PMID 33961781]; TIPARP (BioGRID) [PMID 35439318]; TMEM41B (BioGRID) [PMID 30352685]; TMPO (BioGRID) [PMID 28902428]; TNF (BioGRID) [PMID 27545878]; TOE1 (BioGRID) [PMID 33961781]; TOP2A (BioGRID) [PMID 35271311]; TP53 (BioGRID) [PMID 23443559, 32807901]; TP63 (IntAct/BioGRID) [PMID 20085233]; TRAF6 (BioGRID) [PMID 28024152]; TRIM23 (BioGRID) [PMID 35844135]; TRIM25 (BioGRID) [PMID 29117863]; TRIM31 (BioGRID) [PMID 34650049]; TRIM37 (BioGRID) [PMID 33194618]; TRIM56 (BioGRID) [PMID 33961781].
RPL3 interacts with TRIM67 (BioGRID) [PMID 36215168]; TRIP12 (BioGRID) [PMID 33961781]; TRIP4 (BioGRID) [PMID 27684187]; TRMT1L (BioGRID) [PMID 33961781]; TSPYL1 (BioGRID) [PMID 33961781]; TTF1 (BioGRID) [PMID 33961781]; TUBG1 (BioGRID) [PMID 23443559]; TUBGCP4 (BioGRID) [PMID 23443559]; TUFM (BioGRID) [PMID 22939629]; TUT7 (BioGRID) [PMID 33961781]; UBA52 (IntAct) [PMID 25901680, 29143818, 33479117]; UBE2L6 (BioGRID) [PMID 27684187]; UBE2M (BioGRID) [PMID 28581483]; UBL4A (BioGRID) [PMID 23246001]; UBQLN2 (BioGRID) [PMID 30442662]; UFL1 (BioGRID) [PMID 32807901]; URB1 (BioGRID) [PMID 33961781]; URB2 (BioGRID) [PMID 33961781]; USF2 (IntAct) [PMID 17353931]; USP48 (BioGRID) [PMID 36607699]; UTP18 (BioGRID) [PMID 33961781]; UTP23 (BioGRID) [PMID 33961781]; UTP3 (BioGRID) [PMID 33961781]; VCAM1 (IntAct/BioGRID) [PMID 19738201, 22623428]; VCP (BioGRID) [PMID 35562734].
RPL3 interacts with VRK1 (BioGRID) [PMID 28927264]; WDR12 (BioGRID) [PMID 33961781]; WDR5 (BioGRID) [PMID 33022573]; WDR55 (IntAct/BioGRID) [PMID 28514442]; WDR74 (BioGRID) [PMID 33961781]; WDR89 (BioGRID) [PMID 33961781]; WFS1 (IntAct) [PMID 32814053]; WWP1 (BioGRID) [PMID 35264565]; WWP2 (BioGRID) [PMID 31048545]; XPC (IntAct) [PMID 34591642]; XRN1 (BioGRID) [PMID 33961781]; YBX1 (BioGRID) [PMID 33961781]; YTHDC2 (BioGRID) [PMID 33961781]; YTHDF1 (BioGRID) [PMID 33961781]; YWHAG (IntAct) [PMID 17353931]; ZBTB1 (BioGRID) [PMID 24657165]; ZBTB11 (BioGRID) [PMID 33961781]; ZBTB41 (BioGRID) [PMID 33961781]; ZBTB48 (IntAct/BioGRID) [PMID 28514442, 33961781]; ZC3H10 (BioGRID) [PMID 33961781]; ZC3H18 (IntAct/BioGRID) [PMID 29298432]; ZC3H3 (BioGRID) [PMID 33961781]; ZC3HAV1 (BioGRID) [PMID 33961781]; ZCCHC7 (BioGRID) [PMID 33961781]; ZEB1 (BioGRID) [PMID 34462429].
RPL3 interacts with ZFP91 (BioGRID) [PMID 33961781]; ZKSCAN8 (BioGRID) [PMID 33961781]; ZNF16 (BioGRID) [PMID 33961781]; ZNF184 (BioGRID) [PMID 33961781]; ZNF189 (BioGRID) [PMID 33961781]; ZNF2 (IntAct/BioGRID) [PMID 28514442]; ZNF22 (BioGRID) [PMID 33961781]; ZNF317 (BioGRID) [PMID 33961781]; ZNF324B (IntAct/BioGRID) [PMID 28514442]; ZNF335 (BioGRID) [PMID 33961781]; ZNF346 (BioGRID) [PMID 33961781]; ZNF354A (BioGRID) [PMID 33961781]; ZNF445 (BioGRID) [PMID 33961781]; ZNF48 (BioGRID) [PMID 33961781]; ZNF512 (BioGRID) [PMID 33961781]; ZNF574 (BioGRID) [PMID 33961781]; ZNF629 (BioGRID) [PMID 33961781]; ZNF668 (BioGRID) [PMID 33961781]; ZNF711 (BioGRID) [PMID 33961781]; ZNF746 (BioGRID) [PMID 25315684]; ZNF768 (BioGRID) [PMID 33961781]; ZNF770 (BioGRID) [PMID 33961781]; ZNF771 (BioGRID) [PMID 33961781]; ZNF845 (BioGRID) [PMID 33961781]; ZRANB1 (BioGRID) [PMID 35944360].
RPL3 interacts with ZSCAN25 (BioGRID) [PMID 33961781]; ZZEF1 (BioGRID) [PMID 33961781].
RPL3 is in a complex with ACTA2 (CORUM) [PMID 12777385]; ACTG2 (CORUM) [PMID 12777385]; BRIX1 (CORUM) [PMID 12777385]; DDX21 (CORUM) [PMID 12777385]; DHX9 (CORUM) [PMID 12777385]; EBNA1BP2 (CORUM) [PMID 12777385]; EEF1A1 (CORUM) [PMID 12777385]; EEF2 (CORUM) [PMID 12777385]; FAU (CORUM) [PMID 14681386]; FBL (CORUM) [PMID 12777385]; GNL3 (CORUM) [PMID 12777385]; H1-10 (CORUM) [PMID 12777385]; H1-3 (CORUM) [PMID 12777385]; H2BC14 (CORUM) [PMID 12777385]; HNRNPA1 (CORUM) [PMID 12777385]; HNRNPM (CORUM) [PMID 12777385]; HNRNPU (CORUM) [PMID 12777385]; IGF2BP1 (CORUM) [PMID 12777385]; ILF2 (CORUM) [PMID 12777385]; ILF3 (CORUM) [PMID 12777385]; LUC7L2 (CORUM) [PMID 12777385]; LYAR (CORUM) [PMID 12777385]; MYBBP1A (CORUM) [PMID 12777385]; NAP1L1 (CORUM) [PMID 12777385]; NCL (CORUM) [PMID 12777385].
RPL3 is in a complex with NOLC1 (CORUM) [PMID 12777385]; NOP56 (CORUM) [PMID 12777385]; NOP58 (CORUM) [PMID 12777385]; NPM1 (CORUM) [PMID 12777385]; PWP1 (CORUM) [PMID 12777385]; RBM28 (CORUM) [PMID 12777385]; RNA28S5 (IntAct) [PMID 14681455, 25901680, 30075139]; RNA5-8S5 (IntAct) [PMID 14681455, 25901680, 30075139]; RNA5S17 (IntAct) [PMID 14681455, 25901680, 30075139]; RPL10 (IntAct/CORUM) [PMID 12777385, 14681386, 14681455, 25901680, 30075139]; RPL10A (IntAct/CORUM) [PMID 12777385, 14681386, 14681455, 25901680, 30075139]; RPL10L (IntAct) [PMID 14681455, 25901680, 30075139]; RPL11 (IntAct/CORUM) [PMID 12777385, 14681386, 14681455, 25901680, 30075139]; RPL12 (IntAct/CORUM) [PMID 12777385, 14681386, 14681455, 25901680, 30075139]; RPL13 (IntAct/CORUM) [PMID 12777385, 14681386, 14681455, 25901680, 30075139]; RPL13A (IntAct/CORUM) [PMID 12777385, 14681386, 14681455, 25901680, 30075139]; RPL14 (IntAct/CORUM) [PMID 12777385, 14681386, 14681455, 25901680, 30075139]; RPL15 (IntAct/CORUM) [PMID 12777385, 14681386, 14681455, 25901680, 30075139]; RPL17 (IntAct/CORUM) [PMID 12777385, 14681386, 14681455, 25901680, 30075139]; RPL18 (IntAct/CORUM) [PMID 12777385, 14681386, 14681455, 25901680, 30075139]; RPL18A (IntAct/CORUM) [PMID 12777385, 14681386, 14681455, 25901680, 30075139]; RPL19 (IntAct/CORUM) [PMID 12777385, 14681386, 14681455, 25901680, 30075139]; RPL21 (IntAct/CORUM) [PMID 12777385, 14681386, 14681455, 25901680, 30075139]; RPL22 (CORUM) [PMID 12777385, 14681386]; RPL23 (IntAct/CORUM) [PMID 12777385, 14681386, 14681455, 25901680, 30075139].
RPL3 is in a complex with RPL23A (IntAct/CORUM) [PMID 12777385, 14681386, 14681455, 25901680, 30075139]; RPL24 (IntAct/CORUM) [PMID 12777385, 14681386, 14681455, 25901680, 30075139]; RPL26 (CORUM) [PMID 12777385, 14681386]; RPL27 (IntAct/CORUM) [PMID 12777385, 14681386, 14681455, 25901680, 30075139]; RPL27A (IntAct/CORUM) [PMID 12777385, 14681386, 14681455, 25901680, 30075139]; RPL28 (IntAct/CORUM) [PMID 12777385, 14681386, 14681455, 25901680, 30075139]; RPL29 (IntAct/CORUM) [PMID 12777385, 14681386, 14681455, 25901680, 30075139]; RPL30 (IntAct/CORUM) [PMID 12777385, 14681386, 14681455, 25901680, 30075139]; RPL31 (IntAct/CORUM) [PMID 12777385, 14681386, 14681455, 25901680, 30075139]; RPL32 (IntAct/CORUM) [PMID 12777385, 14681386, 14681455, 25901680, 30075139]; RPL34 (IntAct/CORUM) [PMID 14681386, 14681455, 25901680, 30075139]; RPL35 (IntAct/CORUM) [PMID 12777385, 14681386, 14681455, 25901680, 30075139]; RPL35A (IntAct/CORUM) [PMID 12777385, 14681386, 14681455, 25901680, 30075139]; RPL36 (IntAct/CORUM) [PMID 12777385, 14681386, 14681455, 25901680, 30075139]; RPL36A (CORUM) [PMID 12777385, 14681386]; RPL37 (IntAct/CORUM) [PMID 14681386, 14681455, 25901680, 30075139]; RPL37A (IntAct/CORUM) [PMID 12777385, 14681386, 14681455, 25901680, 30075139]; RPL38 (IntAct/CORUM) [PMID 14681386, 14681455, 25901680, 30075139]; RPL39 (IntAct/CORUM) [PMID 12777385, 14681386, 14681455, 25901680, 30075139]; RPL39L (IntAct) [PMID 14681455, 25901680, 30075139]; RPL4 (IntAct/CORUM) [PMID 12777385, 14681386, 14681455, 25901680, 30075139]; RPL41 (IntAct/CORUM) [PMID 14681386, 14681455, 25901680, 30075139]; RPL5 (IntAct/CORUM) [PMID 12777385, 14681386, 14681455, 25901680, 30075139]; RPL6 (IntAct/CORUM) [PMID 12777385, 14681386, 14681455, 25901680, 30075139]; RPL7 (IntAct/CORUM) [PMID 12777385, 14681386, 14681455, 25901680, 30075139].
RPL3 is in a complex with RPL7A (IntAct/CORUM) [PMID 12777385, 14681386, 14681455, 25901680, 30075139]; RPL8 (IntAct/CORUM) [PMID 12777385, 14681386, 14681455, 25901680, 30075139]; RPL9 (IntAct/CORUM) [PMID 12777385, 14681386, 14681455, 25901680, 30075139]; RPL9P7 (IntAct/CORUM) [PMID 12777385, 14681386, 14681455, 25901680, 30075139]; RPL9P8 (IntAct/CORUM) [PMID 12777385, 14681386, 14681455, 25901680, 30075139]; RPLP0 (IntAct/CORUM) [PMID 12777385, 14681386, 14681455, 25901680, 30075139]; RPLP1 (IntAct/CORUM) [PMID 12777385, 14681386, 14681455, 25901680, 30075139]; RPLP2 (IntAct/CORUM) [PMID 12777385, 14681386, 14681455, 25901680, 30075139]; RPS10 (CORUM) [PMID 14681386]; RPS11 (CORUM) [PMID 12777385, 14681386]; RPS12 (CORUM) [PMID 12777385, 14681386]; RPS13 (CORUM) [PMID 12777385, 14681386]; RPS14 (CORUM) [PMID 12777385, 14681386]; RPS15 (CORUM) [PMID 12777385, 14681386]; RPS15A (CORUM) [PMID 12777385, 14681386]; RPS16 (CORUM) [PMID 12777385, 14681386]; RPS17 (CORUM) [PMID 12777385, 14681386]; RPS18 (CORUM) [PMID 12777385, 14681386]; RPS19 (CORUM) [PMID 14681386]; RPS2 (CORUM) [PMID 12777385, 14681386]; RPS20 (CORUM) [PMID 14681386]; RPS21 (CORUM) [PMID 14681386]; RPS23 (CORUM) [PMID 12777385, 14681386]; RPS24 (CORUM) [PMID 12777385, 14681386]; RPS25 (CORUM) [PMID 14681386].
RPL3 is in a complex with RPS26 (CORUM) [PMID 14681386]; RPS27 (CORUM) [PMID 14681386]; RPS27A (CORUM) [PMID 14681386]; RPS28 (CORUM) [PMID 14681386]; RPS29 (CORUM) [PMID 12777385, 14681386]; RPS3 (CORUM) [PMID 14681386]; RPS3A (CORUM) [PMID 12777385, 14681386]; RPS4X (CORUM) [PMID 14681386]; RPS4Y1 (CORUM) [PMID 14681386]; RPS5 (CORUM) [PMID 14681386]; RPS6 (CORUM) [PMID 12777385, 14681386]; RPS7 (CORUM) [PMID 12777385, 14681386]; RPS8 (CORUM) [PMID 12777385, 14681386]; RPS9 (CORUM) [PMID 12777385, 14681386]; RPSA (CORUM) [PMID 14681386]; RSL1D1 (CORUM) [PMID 12777385]; SCYL2 (CORUM) [PMID 12777385]; SLC25A5 (CORUM) [PMID 12777385]; SNU13 (CORUM) [PMID 12777385]; SRP14 (CORUM) [PMID 12777385]; SRPK1 (CORUM) [PMID 12777385]; TCOF1 (CORUM) [PMID 12777385]; TOP1 (CORUM) [PMID 12777385]; TUBA1A (CORUM) [PMID 12777385]; TUBB1 (CORUM) [PMID 12777385].
RPL3 is in a complex with TUFM (CORUM) [PMID 12777385]; U2AF1 (CORUM) [PMID 12777385]; U2AF2 (CORUM) [PMID 12777385]; UBA52 (IntAct/CORUM) [PMID 14681386, 14681455, 25901680, 30075139]; YBX1 (CORUM) [PMID 12777385].